# NR5A2 (nuclear receptor subfamily 5 group A member 2)

Organism: Homo sapiens
Source: ChEA3, GTEx co-expression library
Content: the 300 genes whose expression follows the factor's most closely across GTEx samples

Co-expressed genes (300):
CPB1, CEL, CFTR, KLK1, KIRREL2, SLC39A5, SLC43A1, PNLIPRP1, CELA3A, RBPJL, CTRB1, SPINK1, SERPINI2, CPA2, PLA2G1B, PRSS1, SEL1L, PDX1, SYCN, PRSS3, CPA1, CTRL, SCTR, RHOXF1P1, CTRC,
ERP27, ARSL, CLPS, CTRB2, CELA3B, EPB41L4B, LINC01829, IL22RA1, TPST2, TMED11P, PTF1A, CELA2B, AQP12B, CELP, ANXA4, GP2, CELA2A, LINC02532, MNX1-AS2, INS, PRDX4, AMY2B, ERICH5, FBXW12, PNLIP,
PDIA2, MNX1, BHLHA15, RNF186, CUZD1, LINC00339, GUCA1C, LHFPL5, ERO1B, SLC38A5, ARPIN, TECPR1, FKBP11, REG1A, ONECUT1, GCG, TMEM97, AMY2A, SLC30A8, LGR4, SLC30A2, XPNPEP1, AQP12A, GATM, AQP8,
FAM3B, SLC4A4, SLC33A1, SRPRB, LINC01942, TC2N, OR6M1, KCNK16, ALG5, PKHD1, LMF2, CLPSL2, PRSS16, CLDN10, TRPV6, ANKRD62, PGCKA1, SERPINA4, SRPRA, GLP1R, PLPP5, OR6T1, FOXA3, TMED6, CMTM8,
GPR119, OR10G4, LINC00543, CDRT15P3, NEURL3, DCDC2, GNMT, SEC61B, GRB10, UBE2R2-AS1, RRBP1, HOMER2, EEF1AKMT3, ZNF33B, MAP3K21, VAV2, PSMD6, SLC16A12, SMPDL3B, ZNF98, NPHS1, CFTR-AS1, SERP1, COMTD1, BCAT1,
CHST4, LINC01238, BACE1, LGALS2, OR4D5, LINC01625, EIF4EBP1, TPRN, NAA16, PDCD4, GCAT, GSTA2, TAS2R41, TIMCC, REG1B, ENKD1, PSEN2, SPSB4, CATSPERB, REG3G, KSR1, TEX11, DAP, G6PC2, GPHA2,
TRHDE, RPH3AL, SYVN1, ODR4, IFT20, UBA5, BNIP3, PGGHG, LARP1B, FAM87A, PPP2R2D, HSD17B8, N4BP2, GRPR, MNX1-AS1, MPV17L, GIPC2, TM7SF3, LINC01237, CBS, MBL1P, P4HB, TMED2, SLC25A45, ALG2,
FOXA2, SND1, SHC2, HPN, SLC3A1, AMY1B, EIF2AK3, GMNN, LINC02347, DNAJB9, OR8D4, PGM3, TDH, MGAT4A, SUCO, INTS10, FAM174B, BICDL2, PACSIN2, SEC63, GPR150, XBP1, KCTD14, SSR4, SLC37A4,
SPCS3, C2CD4B, SSR2, TMEM52, TMEM51-AS1, INSR, SLC38A10, THAP12, TP53INP1, TBC1D30, CRACR2B, SLC17A4, HM13, LINC01143, ARHGEF38, PLPP6, DNAJC3, ICA1, DHRS12, CCDC198, EGF, MAN1A2, AKR7A3, KIF12, RASEF,
NUCB2, MKNK1, LNX2, SLC39A14, ZSCAN2, PYCR1, PLXNA2, SLC35G1, EDEM3, SNHG8, IAPP, SIDT2, SHISAL2B, CEACAM16, HERPUD1, ACP2, SCLY, SPAG4, PLEKHH3, TMEM51, SARDH, FUT1, NUDT9, CLPSL1, SLC67A2,
OR10G6, ARFGAP3, PIKFYVE, ERN1, ZNF710, LINC00671, MYO5C, SEC61A1, SH3YL1, TMED9, COG3, ARSD, BET1L, GVQW3, TTC17, IFRD1, NLE1, IL32, PPY2P, GJB1, TMEM39A, FAAH2, UNC5CL, FNDC3A, AKAP7,
TAF1D, ARL5C, VPS51, KRT18, NOMO1, ACTR3C, HNF1A, ASCL5, LSR, FBXL8, PELI2, DERL2, TMED10, NRG4, FAIM, UCN3, RFC1, IMPA2, PAFAH2, FSCN2, CLDN10-AS1, LRRC59, DNAJC1, DPEP1, EVA1A
